# GOBP_REGULATION_OF_INTESTINAL_ABSORPTION

Organism: Mus musculus
Source: MSigDB 2026.2.Mm, GO biological process

regulation of intestinal absorption

Members (19):
Abcg2, Abcg5, Abcg8, Apoa1, Apoa2, Apoa4, Cldn15, Cldn2, Cyp8b1, Dgat1, Enpp7, Epb41, Hamp, Hamp2, Isx, Lep, Lpcat3, Prap1, Soat2

Exact source: GO:1904478
